# microtubule cytoskeleton

Organism: Gallus gallus
Source: Gene Ontology annotations
Aspect: cellular component
Further genes annotated only to more specific terms: 768
Evidence codes: IBA biological aspect of ancestor; IEA electronic annotation; ISS sequence or structural similarity

The part of the cytoskeleton (the internal framework of a cell) composed of microtubules and associated proteins.

Genes annotated directly (5):
- CHP1 (calcineurin like EF-hand protein 1): located in, ISS
- FER (fer (fps/fes related) tyrosine kinase): colocalizes with, IEA
- GAPDH (glyceraldehyde-3-phosphate dehydrogenase): located in, ISS
- SPAST (spastin): colocalizes with, ISS; IEA
- TUBB3 (tubulin, beta 3 class III): is active in, IEA | located in, IEA

Genes annotated directly: located in, IEA (79):
- TEKT3 (tektin 3)
- NUDCD2 (NudC domain containing 2)
- TTBK1 (tau tubulin kinase 1)
- MYCBP2 (MYC binding protein 2, E3 ubiquitin protein ligase)
- LATS2 (large tumor suppressor kinase 2)
- DNAI1 (dynein axonemal intermediate chain 1)
- CLIP1 (CAP-Gly domain containing linker protein 1)
- DST (dystonin)
- EML3 (EMAP like 3)
- GAS2L3 (growth arrest specific 2 like 3)
- DTNBP1 (dystrobrevin binding protein 1)
- CDC42EP4 (CDC42 effector protein 4)
- NEIL2 (nei like DNA glycosylase 2)
- GAN (gigaxonin)
- ENKUR (enkurin, TRPC channel interacting protein)
- TTBK2 (tau tubulin kinase 2)
- CAMSAP2 (calmodulin regulated spectrin associated protein family member 2)
- KATNAL1 (katanin catalytic subunit A1 like 1)
- GAS8 (growth arrest specific 8)
- LOC100858984 (dynein light chain 2, cytoplasmic-like)
- SARM1 (sterile alpha and TIR motif containing 1)
- APC (APC, WNT signaling pathway regulator)
- CLNS1A (chloride nucleotide-sensitive channel 1A)
- AURKB (aurora kinase B)
- TAOK1 (TAO kinase 1)
- HAUS3 (HAUS augmin-like complex, subunit 3)
- CCNA1 (cyclin A1)
- CIBAR1 (CBY1 interacting BAR domain containing 1)
- CLRN1 (clarin 1)
- CENPE (centromere protein E)
- MFN2 (mitofusin 2)
- TPX2 (TPX2, microtubule nucleation factor)
- TUBB1 (tubulin beta 1 class VI)
- PKNOX2 (PBX/knotted 1 homeobox 2)
- CHMP5 (charged multivesicular body protein 5)
- MAPRE1 (microtubule associated protein RP/EB family member 1)
- LYST (lysosomal trafficking regulator)
- KIF20B (kinesin family member 20B)
- SPATA7 (spermatogenesis associated 7)
- LOC107050879 (kinesin heavy chain)
- KIF18A (kinesin family member 18A)
- ANAPC7 (anaphase promoting complex subunit 7)
- PLK1 (polo like kinase 1)
- DYNLL2 (dynein light chain LC8-type 2)
- CDC42EP2 (CDC42 effector protein 2)
- APC2 (APC2, WNT signaling pathway regulator)
- CDC42 (cell division cycle 42)
- IFT43 (intraflagellar transport 43)
- DNAJA1 (DnaJ heat shock protein family (Hsp40) member A1)
- DVL1 (dishevelled segment polarity protein 1)
- AXIN1 (axin 1)
- SPRY2 (sprouty RTK signaling antagonist 2)
- MTUS1 (microtubule associated tumor suppressor 1)
- DIAPH3 (diaphanous related formin 3)
- FES (FES proto-oncogene, tyrosine kinase)
- PCIF1 (PDX1 C-terminal inhibiting factor 1)
- RANBP10 (RAN binding protein 10)
- ENKD1 (enkurin domain containing 1)
- HOOK1 (hook microtubule tethering protein 1)
- KLHL5 (kelch like family member 5)
- SHTN1 (shootin 1)
- HMMR (hyaluronan mediated motility receptor)
- ATXN7 (ataxin 7)
- FAM161B (family with sequence similarity 161, member B)
- KLHL4 (kelch like family member 4)
- CEP131 (centrosomal protein 131)
- NEK2 (NIMA related kinase 2)
- VPS41 (VPS41 subunit of HOPS complex)
- CUL3 (cullin 3)
- TEKT1 (tektin 1)
- PRC1 (protein regulator of cytokinesis 1)
- CLIP2 (CAP-GLY domain containing linker protein 2)
- SLAIN2 (SLAIN motif family member 2)
- SPECC1L (sperm antigen with calponin homology and coiled-coil domains 1 like)
- CCNB1 (cyclin B1)
- CEP43 (centrosomal protein 43)
- ARL13B (ADP ribosylation factor like GTPase 13B)
- DYL2 (dynein light chain 2 cytoplasmic)
- STRBP (spermatid perinuclear RNA binding protein)

Genes annotated directly: is active in, IBA | located in, IEA (14):
RASSF1, TEKT2, MAP7D1, MAFIP, SEPTIN9, SEPTIN14, SEPTIN2, CCSER2, MAP7D3, MAP7, PAFAH1B1, TEKT5, PPP1R42, MAP7D2

Genes annotated directly: is active in, IBA (29):
- A0A8V1AH12
- AGBL2 (ATP/GTP binding protein like 2)
- AGBL5 (ATP/GTP binding protein like 5)
- AGTPBP1 (ATP/GTP binding protein 1)
- ARL2 (ADP-ribosylation factor-like 2)
- BMERB1 (bMERB domain containing 1)
- CKAP2 (cytoskeleton associated protein 2)
- FBXW11 (F-box and WD repeat domain containing 11)
- FMN1 (formin 1)
- FMN2 (formin 2)
- GTSE1 (G2 and S-phase expressed 1)
- KIF25 (kinesin family member 25)
- KIFC2 (kinesin family member C2)
- LOC107050335 (microtubule-associated serine/threonine-protein kinase 1-like)
- MAP2 (microtubule associated protein 2)
- MAP4 (microtubule associated protein 4)
- MAPT (microtubule associated protein tau)
- MAST2 (microtubule associated serine/threonine kinase 2)
- MAST3 (microtubule associated serine/threonine kinase 3)
- MAST4 (microtubule associated serine/threonine kinase family member 4)
- MASTL (microtubule associated serine/threonine kinase like)
- NAV1 (neuron navigator 1)
- SEPTIN12 (septin 12)
- SEPTIN2L (septin 2 like)
- SEPTIN3 (septin 3)
- SEPTIN4 (septin 4)
- SEPTIN6 (septin 6)
- SEPTIN7 (septin 7)
- TBCA (tubulin folding cofactor A)

Identifier: GO:0015630
Parent terms: is a cytoskeleton
Child terms with annotated genes: manchette (12); microtubule organizing center (539); spindle (281); microtubule (239); microtubule associated complex (113); cortical microtubule cytoskeleton (2)
